Organism: Mus musculus
Source: Gene Ontology annotations
Aspect: cellular component
Evidence codes: IEA electronic annotation; ISO sequence orthology; ISS sequence or structural similarity

Genes annotated directly (4):
- Gli1 (GLI-Kruppel family member GLI1): part of, IEA; ISO
- Gli2 (GLI-Kruppel family member GLI2): part of, ISS
- Sufu (SUFU negative regulator of hedgehog signaling): part of, IEA; ISS; ISO
- Gli3 (GLI-Kruppel family member GLI3): part of, IEA; ISO

GO term: GLI-SUFU complex
A protein repressing GLI's transcription factor activity when SMO signaling is inactive. Upon ligand binding to the upstream receptor PTC (Patched) GLI dissociates from SUFU and activates transcription of hedgehog-target genes. In mammals it consists of SUFU and one of the GLI family proteins.
Identifier: GO:1990788
Parent terms: is a protein-containing complex; part of cytosol
